white fat cell differentiation
Canis lupus familiaris, Gene Ontology annotations

The process in which a relatively unspecialized cell acquires specialized features of a white adipocyte, an animal connective tissue cell involved in energy storage. White adipocytes have cytoplasmic lipids arranged in a unique vacuole.

Identifier: GO:0050872
Synonyms: white adipocyte cell differentiation; white adipocyte differentiation
Parent terms: is a fat cell differentiation
Aspect: biological process
Evidence codes: IBA biological aspect of ancestor; IEA electronic annotation

Genes annotated directly (1):
- ADIG (adipogenin): involved in, IBA; IEA

Genes annotated directly: involved in, IEA (5):
ATF2, FFAR4, NPR2, SACK1A, TLE3
